Relations of Homo sapiens DCAF8 in MSigDB transcription factor motif sets, through Pathway Commons

DCAF8 has its expression controlled by NFE2L1; NRF1; SP1.